Organism: Mus musculus
Source: miEAA, GO Annotations indirect mature

microRNAs (49):
mmu-miR-29b-3p, mmu-miR-449c-5p, mmu-miR-709, mmu-miR-3089-5p, mmu-miR-181a-5p, mmu-miR-298-5p, mmu-miR-223-3p, mmu-miR-3473c, mmu-miR-346-3p, mmu-miR-5101, mmu-miR-149-5p, mmu-miR-1a-3p, mmu-miR-340-5p, mmu-miR-324-3p, mmu-miR-5135, mmu-miR-5107-5p, mmu-miR-3090-5p, mmu-miR-15a-5p, mmu-miR-148a-3p, mmu-miR-706, mmu-miR-3065-5p, mmu-miR-24-3p, mmu-miR-362-3p, mmu-miR-425-5p, mmu-miR-34b-5p,
mmu-miR-18a-5p, mmu-miR-494-3p, mmu-miR-343, mmu-miR-362-5p, mmu-miR-466i-3p, mmu-miR-449a-5p, mmu-miR-29a-3p, mmu-miR-665-3p, mmu-miR-34a-5p, mmu-miR-1195, mmu-let-7b-5p, mmu-miR-34c-5p, mmu-miR-7b-5p, mmu-miR-301b-3p, mmu-miR-449b, mmu-miR-133a-3p, mmu-miR-182-3p, mmu-miR-758-3p, mmu-miR-329-3p, mmu-miR-804, mmu-miR-204-5p, mmu-miR-124-5p, mmu-miR-3084-3p, mmu-miR-9-5p

microRNA set: negative regulation of amyloid-beta formation (GO:1902430)
